Organism: Homo sapiens
Source: Harmonizome dataset DISEASES Text-mining Gene-Disease Association Evidence Scores
Set type: disease
Association: gene-disease associations from automated text-mining of biomedical literature
Measurement: association by text-mining

Genes (67):
IL2RG, LMO2, JAK3, CD34, ADA, IL2RA, IL2, IL7R, CHD9, PGK1, BTK, JAK1, IL15RA, IL21, SH2D1A, MECOM, TAL1, CD4, EEF1A1P6, CD40LG, CBX3, RAG1, SLAMF6, IL15, USP6,
RAG2, FER, CD40, EEF1A1, IL4, DUSP5, LYL1, STAT6, LY6E, ARAF, STIL, WNT2B, HOXB4, IL7, CFP, NCAM1, TSLP, PRDM16, CAMK2B, CD19, CRLF2, AR, CCND2, IL13, IL4R,
NOTCH1, CD27, PKLR, PTPRC, IRAK1, HLA-C, MEF2C, CRLF1, VAV1, SOCS1, CD70, PKM, STAT5B, F9, MBL2, OTC, IRS1

Gene list: gamma chain deficiency
A severe combined immunodeficiency that is a X-linked SCID caused by mutations in genes encoding common gamma chain proteins shared by the interleukin (IL-2,4,7,9,16 and21) receptors resulting in a non-functional gamma chain, defective interleukin signalling, minimal or ascent T- and NK cells and non-functional B-cells. (Human Disease Ontology, DOID_0060013)
